# MIR5649

Organism: Arabidopsis thaliana
Source: miEAA, miRBase Family precursor

microRNAs (2):
ath-MIR5649a, ath-MIR5649b
